# doxorubicin pharmacodynamics pathway

Organism: Homo sapiens
Source: Rat Genome Database Pathway Ontology annotations
Evidence codes: TAS traceable author statement

The pathway of doxorubicin-target interaction and of the biochemical or physiological responses to drug. Doxorubicin is used as a chemotherapeutic agent for the treatment of many cancers. Its use is restricted by the serious cardiotoxic effects it exerts. Genetic variations can cause differences in the response of the organism to the drug.

Genes annotated directly (2):
- TOP2A (DNA topoisomerase II alpha): TAS PMID:25895646
- TOP2B (DNA topoisomerase II beta): TAS PMID:25895646

Identifier: PW:0001566
Parent terms: is a doxorubicin drug pathway
